Set: Long Face
Species: Homo sapiens
Database: Harmonizome dataset DisGeNET Gene-Phenotype Associations
Description: Facial height (length) is more than 2 standard deviations above the mean (objective); or, an apparent increase in the height (length) of the face (subjective). (Human Phenotype Ontology, HP_0000276)
Link: https://www.disgenet.org/browser/0/1/0/C1836047
Set type: phenotype
Association: gene-phenotype associations curated from genetic association studies
Measurement: genetic association by data aggregation from genome-wide association and other genetic association studies

Genes (182):
ACTA1, AFG2A, AGRN, AHI1, AIP, AKT1, ALKBH8, ANKRD11, AP1S2, APC, APC2, ARL13B, ARL3, ARMC9, ARVCF, ASXL1, ASXL2, ATAD3A, ATP7A, B3GLCT, B9D1, BCOR, BCORL1, BCR, BIN1,
BRAF, BRWD3, C12orf57, CAMTA1, CC2D2A, CCDC174, CEP104, CEP120, CEP290, CEP41, CHAMP1, CHAT, CHRNB1, CHRNE, CHRNG, CLCN4, COL13A1, COL3A1, COMT, CPLANE1, CRKL, CSPP1, DHCR7, DOCK3, EBF3,
EIF2S3, EYA1, FAM149B1, FBN1, FBXO11, FGF3, FMR1, GFPT1, GP1BB, GPR101, HACD1, HERC1, HIRA, HNRNPK, HUWE1, HYLS1, INPP5E, IRF2BPL, ITGA7, JMJD1C, KANSL1, KATNIP, KBTBD13, KIAA0586, KIAA0753,
KIF7, KLHL41, KMT2B, KRAS, MAN1B1, MAP2K1, MAP2K2, MAP3K20, MAPK1, MED12, MEIS2, MGP, MKS1, MMACHC, MOCS1, MOCS2, MSTO1, MTM1, MYH3, MYH7, MYL2, MYO9A, MYPN, NBAS, NEB,
NFIB, NFIX, NHS, NONO, NPHP1, NSDHL, NSUN2, OCRL, OFD1, OPHN1, OTUD6B, PAK1, PBX1, PCGF2, PDE6D, PHF8, PHIP, PIBF1, PMM2, POC1A, POLA1, PQBP1, PRDX1, PTEN, PTPN11,
RAB39B, RAPSN, RECQL4, RFT1, RPGRIP1L, RREB1, RUSC2, RYR1, SATB2, SEC24C, SELENON, SETBP1, SETD2, SGCG, SIN3A, SIX1, SLC12A6, SLC18A3, SLC25A1, SLC2A10, SLC5A7, SLC6A8, SLC9A6, SLC9A7, SMAD3,
SMS, SNAP25, SNAP29, SPEG, STEEP1, STRADA, SYT2, TAB2, TAF1, TBX1, TCF20, TCTN1, TCTN2, TCTN3, TLK2, TMEM138, TMEM216, TMEM231, TMEM237, TMEM67, TPM2, TPM3, TRAIP, TTN, UBE3B,
UFD1, UPF3B, VAMP1, WNT7A, XRCC4, ZNF423, ZNF711
